photoreceptor cell development (GO:0042461)
Homo sapiens, miEAA, GO Annotations indirect mature

microRNAs (25):
- hsa-miR-103a-2-5p
- hsa-miR-103a-3p
- hsa-miR-16-5p
- hsa-miR-1909-5p
- hsa-miR-1976
- hsa-miR-320a-3p
- hsa-miR-320b
- hsa-miR-320c
- hsa-miR-320d
- hsa-miR-335-5p
- hsa-miR-3646
- hsa-miR-4428
- hsa-miR-4429
- hsa-miR-4660
- hsa-miR-4680-5p
- hsa-miR-4778-3p
- hsa-miR-4786-3p
- hsa-miR-512-5p
- hsa-miR-5189-3p
- hsa-miR-6736-3p
- hsa-miR-6780a-3p
- hsa-miR-6875-3p
- hsa-miR-6881-3p
- hsa-miR-7111-3p
- hsa-miR-877-3p
